Organism: Caenorhabditis elegans
Source: Alliance of Genome Resources curated wild-type expression

Genes expressed here (3):
- egl-18 (Putative transcription factor egl-18): (Nematoda Life Stage, in situ reporter) PMID:11532911
- elt-6 (Transcription factor elt-6): (Nematoda Life Stage, in situ reporter) PMID:11532911
- hlh-1 (Myoblast determination protein 1 homolog): (Nematoda Life Stage, immunohistochemistry) PMID:2175254

Structure: MSppappa
Embryonic cell of pedigree MSppappa.
Identifier: WBbt:0006318
Parent terms: is a body wall muscle cell from MS lineage; is a embryonic cell; is a DLR muscle
